Ailuropoda melanoleuca: curated Gene Ontology annotations (part 2 of 4)
Source: UniProt-GOA
Evidence codes: ISS sequence or structural similarity

cartilage development (biological process, GO:0051216)
- SULF1: involved in, ISS
- HYAL2: involved in, ISS

caveolin-mediated endocytosis (biological process, GO:0072584)
- MLC1: involved in, ISS

cell activation (biological process, GO:0001775)
- LOC100469295: involved in, ISS

cell adhesion (biological process, GO:0007155)
- SULF1: involved in, ISS

cell division (biological process, GO:0051301)
- KLHL22: involved in, ISS

cell migration (biological process, GO:0016477)
- ENPEP (Aminopeptidase): involved in, ISS
- TGFB2: involved in, ISS
- BRAT1: involved in, ISS

cell migration in diencephalon (biological process, GO:0061381)
- FOXB1: involved in, ISS

cell morphogenesis (biological process, GO:0000902)
- MED1: involved in, ISS
- TGFB2: involved in, ISS
- PTPRO: involved in, ISS

cell population proliferation (biological process, GO:0008283)
- ENPEP: involved in, ISS
- BRAT1: involved in, ISS

cell surface receptor protein tyrosine kinase signaling pathway (biological process, GO:0007169)
- AHI1: involved in, ISS

cell-cell adhesion (biological process, GO:0098609)
- CD34: involved in, ISS

cell-cell junction assembly (biological process, GO:0007043)
- FLCN: involved in, ISS

cell-cell junction organization (biological process, GO:0045216)
- TGFB3: involved in, ISS
- TGFB2: involved in, ISS
- TGFB1: involved in, ISS

cell-cell signaling (biological process, GO:0007267)
- LOC100469295: involved in, ISS

cellular response to L-leucine (biological process, GO:0071233)
- KLHL22: involved in, ISS

cellular response to UV-B (biological process, GO:0071493)
- HYAL2: involved in, ISS

cellular response to amino acid starvation (biological process, GO:0034198)
- RNF152: involved in, ISS

cellular response to cholesterol (biological process, GO:0071397)
- MLC1: involved in, ISS

cellular response to cytokine stimulus (biological process, GO:0071345)
- DPYSL3: involved in, ISS

cellular response to epidermal growth factor stimulus (biological process, GO:0071364)
- MED1: involved in, ISS

cellular response to fibroblast growth factor stimulus (biological process, GO:0044344)
- HYAL2: involved in, ISS

cellular response to glucose stimulus (biological process, GO:0071333)
- GAS6: involved in, ISS

cellular response to interferon-alpha (biological process, GO:0035457)
- GAS6: involved in, ISS

cellular response to interleukin-1 (biological process, GO:0071347)
- HYAL2: involved in, ISS

cellular response to oxidative stress (biological process, GO:0034599)
- PPARGC1A: involved in, ISS

cellular response to starvation (biological process, GO:0009267)
- GAS2L1: involved in, ISS
- FNIP1: involved in, ISS

cellular response to transforming growth factor beta stimulus (biological process, GO:0071560)
- HYAL2: involved in, ISS
- TGFB1: involved in, ISS

cellular response to tumor necrosis factor (biological process, GO:0071356)
- CHI3L1: involved in, ISS

cellular response to type II interferon (biological process, GO:0071346)
- AIF1: involved in, ISS

cellular response to vascular endothelial growth factor stimulus (biological process, GO:0035924)
- RAMP2: involved in, ISS

cellular response to vitamin K (biological process, GO:0071307)
- GAS6: involved in, ISS

cellular response to xenobiotic stimulus (biological process, GO:0071466)
- GAS6: involved in, ISS

central nervous system neuron differentiation (biological process, GO:0021953)
- SPOCK1: involved in, ISS

ceramide metabolic process (biological process, GO:0006672)
- ORMDL3: involved in, ISS

chemotaxis (biological process, GO:0006935)
- LOC100469295: involved in, ISS

chondrocyte development (biological process, GO:0002063)
- SULF1: involved in, ISS
- BMPR1B (Serine/threonine-protein kinase receptor): involved in, ISS

chondrocyte differentiation (biological process, GO:0002062)
- TGFB1: involved in, ISS

chromatin remodeling (biological process, GO:0006338)
- MYC: involved in, ISS

chromosome organization (biological process, GO:0051276)
- MYC: involved in, ISS

chromosome segregation (biological process, GO:0007059)
- NTMT1: involved in, ISS

cilium assembly (biological process, GO:0060271)
- AHI1: involved in, ISS
- TEKT3: involved in, ISS (results in morphogenesis of sperm flagellum)

circulatory system development (biological process, GO:0072359)
- UBIAD1: involved in, ISS

co-transcriptional mRNA 3'-end processing, cleavage and polyadenylation pathway (biological process, GO:0180010)
- TUT1: involved in, ISS

cochlea morphogenesis (biological process, GO:0090103)
- HPN: involved in, ISS

collagen fibril organization (biological process, GO:0030199)
- TGFB2: involved in, ISS

collecting duct development (biological process, GO:0072044)
- TFAP2B: involved in, ISS

cytoskeleton organization (biological process, GO:0007010)
- LOC100469295: involved in, ISS

defense response to Gram-negative bacterium (biological process, GO:0050829)
- HMGB2: involved in, ISS

defense response to Gram-positive bacterium (biological process, GO:0050830)
- HMGB2: involved in, ISS

defense response to virus (biological process, GO:0051607)
- F2RL1: involved in, ISS
- AGBL5: involved in, ISS

detection of hypoxia (biological process, GO:0070483)
- TGFB3: involved in, ISS

detection of mechanical stimulus involved in sensory perception of sound (biological process, GO:0050910)
- HPN: involved in, ISS

dichotomous subdivision of terminal units involved in lung branching (biological process, GO:0060448)
- CTSH: involved in, ISS

distal tubule development (biological process, GO:0072017)
- TFAP2B: involved in, ISS

dolichyl monophosphate biosynthetic process (biological process, GO:0043048)
- SRD5A3: involved in, ISS

double-strand break repair via homologous recombination (biological process, GO:0000724)
- RFWD3: involved in, ISS
- FAN1: involved in, ISS

ductus arteriosus closure (biological process, GO:0097070)
- HPGD: involved in, ISS
- TFAP2B: involved in, ISS

embryonic cranial skeleton morphogenesis (biological process, GO:0048701)
- SIX1: involved in, ISS

embryonic digestive tract development (biological process, GO:0048566)
- TGFB2: involved in, ISS

embryonic morphogenesis (biological process, GO:0048598)
- HTR2B: involved in, ISS

embryonic skeletal system development (biological process, GO:0048706)
- SULF1: involved in, ISS

embryonic skeletal system morphogenesis (biological process, GO:0048704)
- SIX1: involved in, ISS

endochondral bone morphogenesis (biological process, GO:0060350)
- BMPR1B: involved in, ISS
- BMPR2 (Bone morphogenetic protein receptor type-2): involved in, ISS

endocrine pancreas development (biological process, GO:0031018)
- RFX6: involved in, ISS

endoplasmic reticulum to Golgi vesicle-mediated transport (biological process, GO:0006888)
- MPPE1: involved in, ISS

endothelial cell activation (biological process, GO:0042118)
- TGFBR1: involved in, ISS

endothelial cell development (biological process, GO:0001885)
- UBIAD1: involved in, ISS

endothelial cell proliferation (biological process, GO:0001935)
- CD34: involved in, ISS

energy homeostasis (biological process, GO:0097009)
- PPARGC1A: involved in, ISS
- FLCN: involved in, ISS

entrainment of circadian clock (biological process, GO:0009649)
- CHRM1: involved in, ISS (occurs in pinealocyte)
- GNA11: involved in, ISS (occurs in pinealocyte)

eosinophil chemotaxis (biological process, GO:0048245)
- LOC100469295: involved in, ISS

eosinophil degranulation (biological process, GO:0043308)
- LOC100469295: involved in, ISS

ephrin receptor signaling pathway (biological process, GO:0048013)
- EPHA4: involved in, ISS

epigenetic regulation of gene expression (biological process, GO:0040029)
- H1-8: involved in, ISS

epithelial cell differentiation (biological process, GO:0030855)
- TGFB2: acts upstream of, ISS
- SIX1: involved in, ISS

epithelial cell differentiation involved in mammary gland alveolus development (biological process, GO:0061030)
- FOXB1: involved in, ISS

epithelial to mesenchymal transition (biological process, GO:0001837)
- TGFB2: involved in, ISS

erythrocyte development (biological process, GO:0048821)
- MED1: involved in, ISS

esophagus smooth muscle contraction (biological process, GO:0014846)
- SULF1: involved in, ISS

establishment or maintenance of transmembrane electrochemical gradient (biological process, GO:0010248)
- BAX: involved in, ISS

execution phase of apoptosis (biological process, GO:0097194)
- CASP8: involved in, ISS

exocytosis (biological process, GO:0006887)
- LOC100469295: involved in, ISS

extracellular exosome assembly (biological process, GO:0071971)
- CD34: involved in, ISS

extracellular matrix assembly (biological process, GO:0085029)
- GAS6: involved in, ISS
- TGFB1: involved in, ISS

extrinsic apoptotic signaling pathway (biological process, GO:0097191)
- MLLT11 (Protein AF1q): involved in, ISS
- TGFB2: involved in, ISS
- TGFB1: involved in, ISS

eye development (biological process, GO:0001654)
- TGFB2: involved in, ISS

face morphogenesis (biological process, GO:0060325)
- TGFB3: involved in, ISS

female meiotic nuclear division (biological process, GO:0007143)
- WEE2: involved in, ISS

female pregnancy (biological process, GO:0007565)
- HPGD: involved in, ISS

female pronucleus assembly (biological process, GO:0035038)
- WEE2: involved in, ISS

flagellated sperm motility (biological process, GO:0030317)
- TEKT3: involved in, ISS

floor plate development (biological process, GO:0033504)
- FOXB1: involved in, ISS

forelimb morphogenesis (biological process, GO:0035136)
- TFAP2B: involved in, ISS

fusion of sperm to egg plasma membrane involved in single fertilization (biological process, GO:0007342)
- FREY1: involved in, ISS

fusion of virus membrane with host plasma membrane (biological process, GO:0019064)
- GAS6: involved in, ISS in interaction with taxon 10245

generation of neurons (biological process, GO:0048699)
- SIX1: involved in, ISS

glial cell migration (biological process, GO:0008347)
- TGFB2: involved in, ISS

glial cell-derived neurotrophic factor receptor signaling pathway (biological process, GO:0035860)
- SULF1: involved in, ISS

glomerular filtration (biological process, GO:0003094)
- CD34: involved in, ISS

glomerulus development (biological process, GO:0032835)
- PTPRO: involved in, ISS

glucose homeostasis (biological process, GO:0042593)
- RFX6: involved in, ISS

glucose metabolic process (biological process, GO:0006006)
- APOD: involved in, ISS
- TFAP2B: involved in, ISS
- BRAT1: involved in, ISS

glycoprotein biosynthetic process (biological process, GO:0009101)
- DAD1: involved in, ISS

glycosaminoglycan catabolic process (biological process, GO:0006027)
- HYAL2: involved in, ISS

granulocyte chemotaxis (biological process, GO:0071621)
- LOC100469295: involved in, ISS

hair follicle development (biological process, GO:0001942)
- INHBA: involved in, ISS
- TGFB2: involved in, ISS

heart development (biological process, GO:0007507)
- TGFBR1: involved in, ISS
- TGFB2: involved in, ISS
- RAMP2: involved in, ISS

heart morphogenesis (biological process, GO:0003007)
- TGFB2: involved in, ISS
- HTR2B: involved in, ISS

hematopoietic progenitor cell differentiation (biological process, GO:0002244)
- INHBA: involved in, ISS
- TGFB1: involved in, ISS

hematopoietic stem cell migration to bone marrow (biological process, GO:0097241)
- GAS6: involved in, ISS

hematopoietic stem cell proliferation (biological process, GO:0071425)
- CD34: involved in, ISS

hemoglobin biosynthetic process (biological process, GO:0042541)
- INHBA: involved in, ISS

hemopoiesis (biological process, GO:0030097)
- CD34: involved in, ISS
- FLCN: involved in, ISS

heparan sulfate proteoglycan metabolic process (biological process, GO:0030201)
- SULF1: involved in, ISS

hindlimb morphogenesis (biological process, GO:0035137)
- TFAP2B: involved in, ISS

homophilic cell-cell adhesion (biological process, GO:0007156)
- PTPRM: involved in, ISS

host-mediated activation of viral transcription (biological process, GO:0043923)
- HPN: involved in, ISS in interaction with taxon 10407

host-mediated suppression of viral transcription (biological process, GO:0043922)
- LOC100469295: involved in, ISS in interaction with taxon 11676

hyaluronan biosynthetic process (biological process, GO:0030213)
- HAS2 (Hyaluronan synthase 2): involved in, ISS

hyaluronan catabolic process (biological process, GO:0030214)
- HYAL2: involved in, ISS
- TGFB1: involved in, ISS

hypothalamus cell migration (biological process, GO:0021855)
- FOXB1: involved in, ISS

immature B cell differentiation (biological process, GO:0002327)
- FNIP1: involved in, ISS

immune response-regulating signaling pathway (biological process, GO:0002764)
- CTSH: involved in, ISS

in utero embryonic development (biological process, GO:0001701)
- FLCN: involved in, ISS

inferior colliculus development (biological process, GO:0061379)
- FOXB1: involved in, ISS

inflammatory response (biological process, GO:0006954)
- LOC100469295: involved in, ISS
- AIF1: involved in, ISS
- CHI3L1: involved in, ISS

inflammatory response to antigenic stimulus (biological process, GO:0002437)
- HMGB2: involved in, ISS

inner ear development (biological process, GO:0048839)
- SIX1: involved in, ISS

inner ear morphogenesis (biological process, GO:0042472)
- ATP6V1B1: involved in, ISS
- SIX1: involved in, ISS

innervation (biological process, GO:0060384)
- SULF1: involved in, ISS

insulin-like growth factor receptor signaling pathway (biological process, GO:0048009)
- IGF1: involved in, ISS

integrator complex assembly (biological process, GO:0160234)
- BRAT1: involved in, ISS

interleukin-15-mediated signaling pathway (biological process, GO:0035723)
- IL15 (Interleukin-15): involved in, ISS

interstrand cross-link repair (biological process, GO:0036297)
- RFWD3: involved in, ISS
- FAN1: involved in, ISS

intestine smooth muscle contraction (biological process, GO:0014827)
- HTR2B: involved in, ISS

intracellular calcium ion homeostasis (biological process, GO:0006874)
- LOC100469295: involved in, ISS

intracellular iron ion homeostasis (biological process, GO:0006879)
- MYC: involved in, ISS

intracellular protein localization (biological process, GO:0008104)
- AHI1: involved in, ISS

intracellular signal transduction (biological process, GO:0035556)
- TGFBR1: involved in, ISS
- WNT11: involved in, ISS
- FLCN: involved in, ISS

intrinsic apoptotic signaling pathway (biological process, GO:0097193)
- MLLT11: involved in, ISS
- BAX: involved in, ISS

intrinsic apoptotic signaling pathway in response to DNA damage (biological process, GO:0008630)
- FNIP2: involved in, ISS
- BAX: involved in, ISS

keratinocyte differentiation (biological process, GO:0030216)
- MED1: involved in, ISS

kidney development (biological process, GO:0001822)
- SULF1: involved in, ISS
- SIX1: involved in, ISS
- TFAP2B: involved in, ISS

lactation (biological process, GO:0007595)
- FOXB1: involved in, ISS

lamellipodium assembly (biological process, GO:0030032)
- PTPRO: involved in, ISS

lens development in camera-type eye (biological process, GO:0002088)
- MED1: involved in, ISS

lens fiber cell differentiation (biological process, GO:0070306)
- TDRD7: involved in, ISS

lens morphogenesis in camera-type eye (biological process, GO:0002089)
- TDRD7: involved in, ISS

leukocyte proliferation (biological process, GO:0070661)
- F2RL1: involved in, ISS

limb joint morphogenesis (biological process, GO:0036022)
- SULF1: involved in, ISS

lipid metabolic process (biological process, GO:0006629)
- APOD: involved in, ISS

lung development (biological process, GO:0030324)
- CHI3L1: involved in, ISS

lymph node development (biological process, GO:0048535)
- FADD: involved in, ISS

lymphocyte chemotaxis (biological process, GO:0048247)
- LOC100469295: involved in, ISS

mRNA processing (biological process, GO:0006397)
- CMTR1: involved in, ISS

mRNA stabilization (biological process, GO:0048255)
- VIP (Glucagon / GIP / secretin / VIP family domain-containing protein): involved in, ISS

mRNA transcription by RNA polymerase II (biological process, GO:0042789)
- MED1: involved in, ISS

macrophage chemotaxis (biological process, GO:0048246)
- LOC100469295: involved in, ISS

maintenance of protein localization in endoplasmic reticulum (biological process, GO:0035437)
- FREY1: involved in, ISS

male gonad development (biological process, GO:0008584)
- INHBA: involved in, ISS

mammary gland lobule development (biological process, GO:0061377)
- FOXB1: involved in, ISS

mammillary body development (biological process, GO:0021767)
- FOXB1: involved in, ISS

mammillothalamic axonal tract development (biological process, GO:0061374)
- FOXB1: involved in, ISS

mature conventional dendritic cell differentiation (biological process, GO:0097029)
- F2RL1: involved in, ISS

megakaryocyte development (biological process, GO:0035855)
- MED1: involved in, ISS

membrane protein proteolysis (biological process, GO:0033619)
- NAPSA: involved in, ISS
- CTSH: involved in, ISS

menaquinone biosynthetic process (biological process, GO:0009234)
- UBIAD1: involved in, ISS

mesangial cell-matrix adhesion (biological process, GO:0035759)
- CD34: involved in, ISS

mesenchymal cell differentiation (biological process, GO:0048762)
- TGFBR1: involved in, ISS

mesenchyme migration (biological process, GO:0090131)
- ACTG2: involved in, ISS
- ACTC1: involved in, ISS
- ACTA2: involved in, ISS

mesonephric tubule formation (biological process, GO:0072172)
- SIX1: involved in, ISS

metanephric mesenchyme development (biological process, GO:0072075)
- SIX1: involved in, ISS

metanephros development (biological process, GO:0001656)
- CTSH: involved in, ISS

microtubule bundle formation (biological process, GO:0001578)
- GAS2L2: involved in, ISS
- GAS2L1: involved in, ISS

midbrain development (biological process, GO:0030901)
- FOXB1: involved in, ISS

mitochondrial calcium ion homeostasis (biological process, GO:0051560)
- MICU1: involved in, ISS

mitochondrial calcium ion transmembrane transport (biological process, GO:0006851)
- MICU1: involved in, ISS

mitochondrial electron transport, NADH to ubiquinone (biological process, GO:0006120)
- MT-ND2: involved in, ISS

mitochondrial fission (biological process, GO:0000266)
- DNM1L: involved in, ISS

mitochondrial fragmentation involved in apoptotic process (biological process, GO:0043653)
- BAX: involved in, ISS

mitochondrial fusion (biological process, GO:0008053)
- BAX: involved in, ISS

mitochondrial respiratory chain complex I assembly (biological process, GO:0032981)
- MT-ND2: involved in, ISS

mitochondrial translational termination (biological process, GO:0070126)
- MRPL58: involved in, ISS

mitochondrion localization (biological process, GO:0051646)
- BRAT1: involved in, ISS

mitotic G1 DNA damage checkpoint signaling (biological process, GO:0031571)
- RFWD3: involved in, ISS
- CCND1: involved in, ISS

mitotic cell cycle (biological process, GO:0000278)
- MASTL: involved in, ISS

mitotic sister chromatid segregation (biological process, GO:0000070)
- KLHL22: involved in, ISS

mitotic spindle assembly checkpoint signaling (biological process, GO:0007094)
- KLHL22: involved in, ISS

monocyte activation (biological process, GO:0042117)
- HYAL2: involved in, ISS

monocyte chemotaxis (biological process, GO:0002548)
- LOC100469295: involved in, ISS
- PTPRO: involved in, ISS

muscle filament sliding (biological process, GO:0030049)
- TNNT2: involved in, ISS

myoblast migration (biological process, GO:0051451)
- SIX1: involved in, ISS

negative regulation of ATP-dependent activity (biological process, GO:0032780)
- TNNT2: involved in, ISS

negative regulation of DNA-templated transcription (biological process, GO:0045892)
- CAPN3: involved in, ISS
- GAS6: involved in, ISS
- TFAP2B: involved in, ISS
- TGFB1: involved in, ISS

negative regulation of ERK1 and ERK2 cascade (biological process, GO:0070373)
- FLCN: involved in, ISS

negative regulation of G1/S transition of mitotic cell cycle (biological process, GO:2000134)
- INHBA: involved in, ISS

negative regulation of Notch signaling pathway (biological process, GO:0045746)
- RITA1: involved in, ISS

negative regulation of Rho protein signal transduction (biological process, GO:0035024)
- FLCN: involved in, ISS

negative regulation of T cell migration (biological process, GO:2000405)
- APOD: involved in, ISS

negative regulation of TOR signaling (biological process, GO:0032007)
- FLCN: involved in, ISS
- FNIP1: involved in, ISS

negative regulation of TORC1 signaling (biological process, GO:1904262)
- RNF152: involved in, ISS

negative regulation of activation-induced cell death of T cells (biological process, GO:0070236)
- FADD: involved in, ISS

negative regulation of activin receptor signaling pathway (biological process, GO:0032926)
- MAGI2: involved in, ISS

negative regulation of angiogenesis (biological process, GO:0016525)
- SULF1: involved in, ISS
- PTPRM: involved in, ISS

negative regulation of apoptotic process (biological process, GO:0043066)
- IGF1: involved in, ISS
- HPN: involved in, ISS
- AHI1: involved in, ISS
- MED1: involved in, ISS
- CAPN3: involved in, ISS
- TFAP2B: involved in, ISS; acts upstream of negative effect, ISS
- FIGNL1: involved in, ISS
- HTR2B: involved in, ISS

negative regulation of autophagy (biological process, GO:0010507)
- KLHL22: involved in, ISS

negative regulation of biomineral tissue development (biological process, GO:0070168)
- GAS6: involved in, ISS

negative regulation of blood vessel endothelial cell migration (biological process, GO:0043537)
- TGFB1: involved in, ISS

negative regulation of branching involved in ureteric bud morphogenesis (biological process, GO:0090191)
- TACSTD2: involved in, ISS

negative regulation of canonical Wnt signaling pathway (biological process, GO:0090090)
- WNT11: involved in, ISS
- PTPRO: involved in, ISS

negative regulation of cell cycle (biological process, GO:0045786)
- HPGD: involved in, ISS
- TGFB1: involved in, ISS

negative regulation of cell division (biological process, GO:0051782)
- MYC: involved in, ISS

negative regulation of cell growth (biological process, GO:0030308)
- INHBA: involved in, ISS
- TGFB2: involved in, ISS
- HYAL2: involved in, ISS
- TGFB1: involved in, ISS

negative regulation of cell migration (biological process, GO:0030336)
- SULF1: involved in, ISS
- DPYSL3: involved in, ISS
- MAGI2: involved in, ISS

negative regulation of cell motility (biological process, GO:2000146)
- TACSTD2: involved in, ISS

negative regulation of cell population proliferation (biological process, GO:0008285)
- INHBA: involved in, ISS
- TGFB3: involved in, ISS
- TGFB2: involved in, ISS
- TFAP2B: involved in, ISS
- MAGI2: involved in, ISS
- TGFB1: involved in, ISS

negative regulation of cell proliferation involved in kidney development (biological process, GO:1901723)
- FLCN: involved in, ISS

negative regulation of cell-cell adhesion mediated by cadherin (biological process, GO:2000048)
- TGFB1: involved in, ISS

negative regulation of cell-substrate adhesion (biological process, GO:0010812)
- SPOCK1: involved in, ISS

negative regulation of chondrocyte proliferation (biological process, GO:1902731)
- BMPR1B: involved in, ISS

negative regulation of cytokine production involved in inflammatory response (biological process, GO:1900016)
- APOD: involved in, ISS

negative regulation of dendritic cell apoptotic process (biological process, GO:2000669)
- GAS6: involved in, ISS

negative regulation of endothelial cell apoptotic process (biological process, GO:2000352)
- GAS6: involved in, ISS
- RAMP2: involved in, ISS

negative regulation of endothelial cell migration (biological process, GO:0010596)
- PTPRM: involved in, ISS

negative regulation of endothelial cell proliferation (biological process, GO:0001937)
- SULF1: involved in, ISS
- PTPRM: involved in, ISS

negative regulation of epithelial cell migration (biological process, GO:0010633)
- TACSTD2: involved in, ISS

negative regulation of epithelial cell proliferation (biological process, GO:0050680)
- HPN: involved in, ISS
- TGFB2: involved in, ISS
- TGFB1: involved in, ISS

negative regulation of epithelial to mesenchymal transition (biological process, GO:0010719)
- HPN: involved in, ISS

negative regulation of fat cell differentiation (biological process, GO:0045599)
- TGFB1: involved in, ISS

negative regulation of fibroblast apoptotic process (biological process, GO:2000270)
- GAS6: involved in, ISS

negative regulation of fibroblast growth factor receptor signaling pathway (biological process, GO:0040037)
- SULF1: involved in, ISS

negative regulation of fibroblast migration (biological process, GO:0010764)
- HYAL2: involved in, ISS

negative regulation of focal adhesion assembly (biological process, GO:0051895)
- APOD: involved in, ISS

negative regulation of gene expression (biological process, GO:0010629)
- LOC100469295: involved in, ISS
- HMGB2: involved in, ISS
- CD34: involved in, ISS
- TGFB1: involved in, ISS

negative regulation of hyaluronan biosynthetic process (biological process, GO:1900126)
- TGFB1: involved in, ISS

negative regulation of interleukin-1 production (biological process, GO:0032692)
- GAS6: involved in, ISS

negative regulation of interleukin-2 production (biological process, GO:0032703)
- CD34: involved in, ISS

negative regulation of interleukin-6 production (biological process, GO:0032715)
- GAS6: involved in, ISS

negative regulation of keratinocyte proliferation (biological process, GO:0010839)
- MED1: involved in, ISS

negative regulation of lipoprotein lipid oxidation (biological process, GO:0060588)
- APOD: involved in, ISS

negative regulation of macrophage cytokine production (biological process, GO:0010936)
- TGFB3: involved in, ISS
- TGFB2: involved in, ISS
- TGFB1: involved in, ISS

negative regulation of microtubule depolymerization (biological process, GO:0007026)
- GAS2L2: involved in, ISS
- GAS2L1: involved in, ISS

negative regulation of monocyte chemotactic protein-1 production (biological process, GO:0071638)
- APOD: involved in, ISS

negative regulation of monocyte differentiation (biological process, GO:0045656)
- MYC: involved in, ISS

negative regulation of myoblast differentiation (biological process, GO:0045662)
- TGFB1: involved in, ISS

negative regulation of myoblast proliferation (biological process, GO:2000818)
- MSTN (Growth/differentiation factor 8): involved in, ISS

negative regulation of neuron apoptotic process (biological process, GO:0043524)
- PPARGC1A: involved in, ISS
- SIX1: involved in, ISS
- FOXB1: involved in, ISS

negative regulation of neuron differentiation (biological process, GO:0045665)
- MED1: involved in, ISS

negative regulation of neuron projection development (biological process, GO:0010977)
- SPOCK1: involved in, ISS
- DPYSL3: involved in, ISS

negative regulation of oligodendrocyte apoptotic process (biological process, GO:1900142)
- GAS6: involved in, ISS

negative regulation of oocyte maturation (biological process, GO:1900194)
- WEE2: involved in, ISS

negative regulation of osteoclast differentiation (biological process, GO:0045671)
- LOC100469295: involved in, ISS

negative regulation of phosphatidylinositol 3-kinase/protein kinase B signal transduction (biological process, GO:0051898)
- FLCN: involved in, ISS
- MAGI2: involved in, ISS
- HYAL2: involved in, ISS

negative regulation of platelet-derived growth factor receptor signaling pathway (biological process, GO:0010642)
- APOD: involved in, ISS

negative regulation of prostatic bud formation (biological process, GO:0060686)
- SULF1: involved in, ISS

negative regulation of protein binding (biological process, GO:0032091)
- BAX: involved in, ISS

negative regulation of protein import into nucleus (biological process, GO:0042308)
- APOD: involved in, ISS

negative regulation of protein sumoylation (biological process, GO:0033234)
- CAPN3: involved in, ISS

negative regulation of release of cytochrome c from mitochondria (biological process, GO:0090201)
- IGF1: involved in, ISS

negative regulation of renal albumin absorption (biological process, GO:2000533)
- GAS6: involved in, ISS

negative regulation of ruffle assembly (biological process, GO:1900028)
- TACSTD2: involved in, ISS

negative regulation of satellite cell differentiation (biological process, GO:1902725)
- MSTN: involved in, ISS

negative regulation of skeletal muscle satellite cell proliferation (biological process, GO:1902723)
- MSTN: involved in, ISS

negative regulation of skeletal muscle tissue development (biological process, GO:0048642)
- TGFB1: involved in, ISS

negative regulation of smooth muscle cell apoptotic process (biological process, GO:0034392)
- IGF1: involved in, ISS
